TG(18:3(6Z,9Z,12Z)/24:1(15Z)/22:4(7Z,10Z,13Z,16Z))
Homo sapiens, Harmonizome dataset HMDB Metabolites of Enzymes

Link: http://www.hmdb.ca/metabolites/HMDB53046
Set type: metabolite
Association: protein-metabolite associations by manual literature curation
Measurement: association by literature curation

Genes (34):
APOA1, APOA4, APOA5, APOB, APOC3, APOE, CD36, CEL, CES1, CETP, CPT1A, CPT1B, CPT2, DGAT1, DGAT2, LIPA, LIPC, LIPE, LIPF, LIPG, LPL, MGLL, MOGAT1, MOGAT2, MOGAT3,
MTTP, P4HB, PLB1, PNLIP, PNLIPRP1, PNLIPRP2, PNPLA3, PNPLA4, SLC27A1
